# mmu-miR-487b

Organism: Mus musculus
Source: Enrichr library TargetScan microRNA 2017
Set type: predicted targets of a microRNA
Resource: http://www.targetscan.org/

Genes (190):
Abca12, Alg10, Angpt2, Ank3, Ankfy1, Ano5, Arhgap5, Arih2, Ark2c, Astn1, Atf7, Atp13a3, Atp2a2, Atp2b2, Atp6v1g1, Banp, Bicral, Bnip3l, C2cd2, C2cd2l, Ca13, Camsap2, Cc2d2b, Ccdc170, Ccdc82,
Ccm2l, Ccnt2, Cdkn2aip, Cep192, Cep44, Chka, Cipc, Cntfr, Cpsf2, Crkl, Cxcl12, Cyld, Cyp39a1, Dcaf5, Dcx, Dixdc1, Dock4, Dsg1a, Dyrk2, Efhd2, Eif4ebp2, Elovl4, Elovl7, Eml1, Enah,
Epha3, Esrrg, Etnk1, Fam124b, Fbxo2, Fbxo33, Fgf1, Fgfr2, Fnbp1l, Foxn3, Fpgt, Fut9, Gab1, Gcsam, Glcci1, Gnai3, Gpn2, Grin2a, Gsto2, Gtpbp10, Gxylt1, HLA-DOA, Ier3ip1, Ikzf2, Il33,
Iqcc, Irs1, Jade1, Kat6b, Kbtbd8, Elk1, Kcnk1, Kdelr2, KIAA1211, Kif3b, Klhdc10, Klhl14, Klhl23, Lamp2, Larp1b, Lgi3, Lnpk, Lrif1, Map2k4, Mef2d, Mfng, Mkln1, Mon1b, Msl2, Mxra8,
Nbea, Nceh1, Ndst3, Nfasc, Nrarp, Nrk, Nsmf, Nudt16, Ocln, Pacrgl, Pak5, Pcdh7, Pcdhb10, Pcdhb11, Pex19, Pitx2, Plpp6, Pnn, Pou2f1, Ppp1r2, Prkaa2, Prkca, Prkg1, Psmd7, Ptpn14,
Rab11a, Rab3b, Rasal2, Rasd2, Rcan2, Rfxap, Rgl1, Rlim, Rnf170, Rnf182, Rpgrip1l, Rpp30, S100pbp, Sc5d, Scrt1, Sdf4, Sema4d, Slc1a3, Slc35d3, Slc35f1, Slc7a5, Smg7, Sobp, Sox21, Spry2,
Srgap3, Ss18l1, Sspn, St8sia2, Stam2, Stc1, Stxbp5l, Svep1, Synm, Synpo2, Tbccd1, Tenm1, Tiam1, Ticam2, Tlcd4, TMED7-TICAM2, Tmem163, Tmem263, Tmod2, Tnrc6b, Trim2, Ttc19, Tub, Usp12, Usp36,
Vgll3, Wasf3, Wdr76, Wwc2, Xk, Xpo4, Yaf2, Zdhhc17, Zdhhc2, Zfp219, Zfp641, Zfp91, Zic1, ZNF35, Zyg11b
